# MRPL19

Organism: Homo sapiens
Source: Harmonizome dataset Pathway Commons Protein-Protein Interactions
Set type: interacting protein
Association: protein-protein associations from low-throughput or high-throughput protein-protein interaction data
Measurement: association by data aggregation

mitochondrial ribosomal protein L19. Mammalian mitochondrial ribosomal proteins are encoded by nuclear genes and help in protein synthesis within the mitochondrion. Mitochondrial ribosomes (mitoribosomes) consist of a small 28S subunit and a large 39S subunit. They have an estimated 75% protein to rRNA composition compared to prokaryotic ribosomes, where this ratio is reversed. Another difference between mammalian mitoribosomes and prokaryotic ribosomes is that the latter contain a 5S rRNA. Among different species, the proteins comprising the mitoribosome differ greatly in sequence, and sometimes in biochemical properties, which prevents easy recognition by sequence homology. This gene encodes a 39S subunit protein. [provided by RefSeq, Jul 2008] (NCBI Entrez Gene Database, 9801)

Genes (760):
AARS1, AARS2, AASS, ABCB7, ABCE1, ACAD9, ACADVL, ACAT1, ACO2, ACOT9, ACP1, ACSM3, ACTC1, ACTN4, ACTR2, ACTR3, ADAMTSL4, AFDN, AFG3L2, AGK, AIFM1, AIMP2, AK2, AKR7A2, ALDH18A1,
ALDH1B1, ALDH1L2, ALDH2, ALDOA, ALYREF, ANKHD1, ANKRD17, ANP32B, ANXA1, AP2A1, AP2M1, AP2S1, APC2, APLF, APOE, APP, APRT, ARCN1, ARF5, ARL2, ARPC3, ATAD3A, ATAD3B, ATP5F1A, ATP5F1B,
ATP5F1C, ATP5ME, ATP5MG, ATP5PB, ATP5PD, ATXN2L, BLVRB, BOLA2, BUB3, BYSL, C1QBP, CACYBP, CAD, CAND1, CAPN1, CAPNS1, CAPRIN1, CAPZA1, CAPZB, CBL, CBX3, CCAR1, CCT2, CCT3, CCT4,
CCT5, CCT6A, CCT7, CCT8, CD2AP, CDK1, CFL1, CHCHD1, CHCHD2, CHCHD2P9, CHCHD3, CHD4, CHMP2A, CHMP4B, CIRBP, CLIC1, CLPX, CLTA, CLTC, CNBP, CNOT1, COASY, COPA, COQ8A, CORO1C,
COX4I1, CPSF7, CPT2, CRKL, CSE1L, CSNK1A1, CSNK2B, CTSD, CTSH, CUL1, CUL3, CYCS, DAP3, DARS1, DAZAP1, DBN1, DBT, DDOST, DDX1, DDX17, DDX18, DDX21, DDX28, DDX39B, DDX3X,
DDX42, DDX5, DDX6, DECR1, DHX15, DHX16, DHX30, DIAPH1, DLD, DNAJA3, DNAJC7, DNM2, DNMT1, DRG1, DYNC1H1, EBNA1BP2, ECH1, ECI1, EDC4, EEF1B2, EEF1D, EEF2, EFTUD2, EIF2S1, EIF3A,
EIF3C, EIF3D, EIF3E, EIF3I, EIF3K, EIF3L, EIF4A3, EIF4E, EIF4G1, EIF4G2, EIF4H, ELAVL1, EMD, EPN1, EPRS1, EPS15, EPS15L1, ERAL1, ERLIN1, ERLIN2, ESD, ESYT1, ETF1, ETFA, FARS2,
FARSB, FASN, FASTKD1, FASTKD2, FBL, FERMT3, FKBP4, FLAD1, FLNA, FLNB, FLNC, FLOT1, FSCN1, FUBP1, FUBP3, FUS, G3BP1, GADD45GIP1, GALK1, GANAB, GAPDH, GART, GCN1, GLDC, GLRX3,
GLUD1, GMPS, GNAI3, GNB1L, GOLGA7, GP1BB, GRB2, GRPEL1, GRSF1, GSTK1, GSTP1, GTF2B, GTPBP10, H1-10, H1-4, H2BC13, H3-4, H4C6, HADHA, HADHB, HARS2, HBA2, HBE1, HBG1, HBG2,
HBZ, HDHD5, HEATR1, HIP1, HIP1R, HK1, HK2, HMGA1, HMGB2, HNF4A, HNRNPA0, HNRNPA1, HNRNPA2B1, HNRNPA3, HNRNPAB, HNRNPC, HNRNPCL1, HNRNPD, HNRNPDL, HNRNPH1, HNRNPH3, HNRNPK, HNRNPL, HNRNPM, HNRNPR,
HNRNPU, HP1BP3, HSD17B10, HSP90AA1, HSP90AB1, HSPA1B, HSPA5, HSPA8, HSPA9, HSPB1, HSPD1, HSPE1, IARS1, IGF2BP1, IGF2BP2, IGF2R, IGHG1, ILF2, IMMT, INPPL1, IPO5, IPO7, ISCA1, IST1, ITGA5,
ITSN2, KARS1, KHSRP, KIDINS220, KIF2C, KPNA2, KPNB1, KRT16, KRT19, KRT2, KRT6A, KRT8, KRT9, LARP1, LARS1, LDHA, LETM1, LGALS1, LMNA, LMNB1, LONP1, LRPPRC, LRRC59, LSM3, LYPLA1,
LYPLA2, MACF1, MACROD1, MACROH2A1, MAGEC1, MALSU1, MAP4, MAPK1, MAPRE1, MARS1, MATR3, MBL2, MBNL1, MCAT, MCCC2, MCM2, MCM4, MCM5, MCM7, MCU, MDN1, ME2, MEMO1, METTL17, MIF,
MMAB, MMUT, MOGS, MOV10, MRM1, MRM3, MRPL1, MRPL10, MRPL11, MRPL12, MRPL13, MRPL14, MRPL15, MRPL16, MRPL17, MRPL18, MRPL2, MRPL20, MRPL21, MRPL22, MRPL23, MRPL24, MRPL27, MRPL28, MRPL3,
MRPL32, MRPL37, MRPL38, MRPL39, MRPL4, MRPL40, MRPL41, MRPL43, MRPL44, MRPL45, MRPL46, MRPL47, MRPL48, MRPL49, MRPL50, MRPL51, MRPL53, MRPL54, MRPL55, MRPL58, MRPL9, MRPS10, MRPS11, MRPS14, MRPS15,
MRPS16, MRPS17, MRPS18A, MRPS18B, MRPS2, MRPS21, MRPS22, MRPS23, MRPS24, MRPS25, MRPS26, MRPS27, MRPS28, MRPS30, MRPS31, MRPS34, MRPS35, MRPS5, MRPS6, MRPS7, MRPS9, MRRF, MRTO4, MTG1, MTHFD1,
MTIF2, MTPAP, MTRES1, MTREX, MYBBP1A, MYH9, MYL6, MYO18A, NAA15, NAA38, NACA, NAPA, NDUFA13, NDUFA2, NDUFA9, NDUFAF3, NDUFS1, NDUFS2, NDUFS3, NDUFS8, NDUFV1, NEDD4, NEDD4L, NGRN, NIPSNAP1,
NME4, NOA1, NONO, NOP56, NPLOC4, NPM1, NQO1, NSUN2, NSUN4, NTPCR, NUCLEOLIN, NUDC, NUDT21, NUP155, NUP188, NUP210, NUP214, NUP93, OAT, OXA1L, PABPC1, PABPC3, PABPC4, PAFAH1B3, PAICS,
PARP1, PARS2, PCBP1, PCBP2, PCCB, PCM1, PCMT1, PDCD10, PDCD6, PDCD6IP, PDHA1, PDK3, PES1, PFDN2, PFKL, PFKP, PFN1, PGAM5, PHB1, PHB2, PHF5A, PHGDH, PI4KA, PICALM, PIK3R2,
PIN1, PLEC, PMPCA, PMPCB, PMVK, PNP, PNPT1, POLDIP2, POLRMT, PPA1, PPIA, PPID, PPIH, PPIL1, PPP1CA, PPP1CB, PPP1CC, PPP2R1A, PPT1, PRDX1, PRDX2, PRDX4, PRDX5, PRDX6, PRKDC,
PRMT1, PRMT5, PRORP, PRPF3, PRPF8, PRRC2C, PSMA1, PSMA4, PSMA7, PSMB1, PSMB2, PSMC5, PSMC6, PSMD11, PSMD12, PSMD13, PSMD2, PSMD3, PSMD9, PSME3, PTBP1, PTCD1, PTCD3, PTGES3, PTPN11,
PTPN23, PUM1, PUS1, PUSL1, PYCR1, PYCR2, QARS, QKI, RAB10, RAB35, RAC1, RAC2, RACK1, RALY, RALYL, RAN, RANBP1, RAP1B, RAP2B, RARS1, RARS2, RAVER1, RBFA, RBM14, RBM3,
RBM4, RBMX, RCC1, RCC1L, RCC2, RFC4, RIBC2, RPA1, RPL10, RPL10A, RPL11, RPL12, RPL13, RPL13A, RPL15, RPL17, RPL18, RPL18A, RPL19, RPL21, RPL22, RPL23, RPL23A, RPL26, RPL3,
RPL30, RPL31, RPL32, RPL35, RPL38, RPL4, RPL5, RPL6, RPL7, RPL7A, RPLP0, RPN1, RPS11, RPS13, RPS14, RPS15A, RPS18, RPS19, RPS2, RPS20, RPS21, RPS23, RPS24, RPS26, RPS27,
RPS28, RPS29, RPS3, RPS3A, RPS4X, RPS5, RPS6, RPS7, RPS8, RPS9, RPSA, RPUSD3, RPUSD4, RSL1D1, RUVBL2, S100A7, S100A8, SAR1B, SARS1, SARS2, SART3, SCAP, SCRIB, SDCBP, SDHA,
SDHB, SEC24C, SEC31A, SEPTIN7, SERPINH1, SF1, SF3B3, SFPQ, SFXN1, SHMT2, SLC25A1, SLC25A10, SLC25A11, SLC25A12, SLC25A13, SLC25A18, SLC25A3, SLC25A4, SLC25A5, SLC25A6, SLC2A1, SLIRP, SMARCA4, SMARCA5, SMCHD1,
SMURF2, SND1, SNRNP200, SNRNP70, SNRPD1, SNRPD2, SNRPD3, SNRPF, SNX3, SPTBN1, SRI, SRM, SRP14, SRP9, SRSF1, SRSF6, SRSF9, SSBP1, SSRP1, STAT5B, STIP1, STMN1, STOM, STOML2, STON2,
SUCLA2, SUCLG1, SUCLG2, SUPV3L1, SYK, SYNCRIP, TAGLN2, TARDBP, TARS1, TARS2, TBC1D15, TCERG1, TCP1, TEFM, TFAM, TFB1M, TFB2M, THNSL1, TIAL1, TIMM21, TMEM177, TMLHE, TMPO, TNPO1, TOMM34,
TOP1, TOP2A, TPR, TRAP1, TRIM63, TRMT10C, TRUB2, TSFM, TSR1, TTC9C, TTLL12, TUBB, TUBB4B, TUBB6, TUFM, TWNK, TXN, TYMS, U2AF2, UBAP2L, UBC, UBE2M, UBE2NL, UBL5, UBR4,
UCK2, UPF1, UQCRC1, UQCRC2, UQCRFS1, UTP18, VAMP8, VAPA, VARS1, VARS2, VASP, VCAM1, VCL, VCP, VDAC1, VDAC2, VDAC3, VIM, VPS35, VTA1, WDR36, XPO1, XPO5, XRCC5, XRCC6,
YARS1, YARS2, YBX1, YES1, YME1L1, YTHDF2, YWHAB, YWHAE, YWHAZ, ZYX

Link: http://www.ncbi.nlm.nih.gov/gene/9801
